# RELB

Organism: Homo sapiens
Source: Harmonizome dataset JASPAR Predicted Human Transcription Factor Targets 2025
Set type: transcription factor
Association: target gene-transcription factor associations predicted using known transcription factor binding site motifs
Measurement: association by computational motif search

v-rel avian reticuloendotheliosis viral oncogene homolog B.  (NCBI Entrez Gene Database, 5971)

Genes (2500):
H4C15, ZNF846, NPIPA8, TFDP1, CT45A8, ADAMTS4, TRIM6-TRIM34, SLC39A13-AS1, H3C7, PTBP1, FARP2, RNF212, HPN, CRYZ, GTPBP6, ADCY6, TYW3, DESI2, PNPLA3, SLC25A23, BSPH1, ERLN, IL20, STARD3, TIGD2,
FAM13A, KRT18, TCN2, PES1, SLC15A3, HNRNPC, GNG7, SNX32, HSPA1A, MKNK1, MOB3C, TSC22D3, GPR84, IGFBP6, CREB3L4, LRATD2, SLFN5, ETV6, PRAF2, MOGAT1, NRAS, ZNF530, TXN2, ADAM18, BCL11B,
ALKBH6, ASMTL, EEF1E1, ETFA, CHD4, AGPAT4, HOPX, FGR, PDZD2, SMIM10L2B, CT45A7, CPNE1, APOL4, LLGL1, SUN1, KCNH8, GRAMD2A, PROS1, ARL13B, ZFP37, POLR1A, TANK, IFITM10, CLSTN1, SHANK3,
KNOP1, BEX2, SYT2, ZNF787, SHD, CT45A10, MYO18A, TAC4, CASTOR2, POLD2, KCNS2, KLKB1, TMUB2, SCO2, CDX1, XKR7, RASA4, RASA4B, CLIC4, RIPPLY1, RHOXF2, PROZ, CLEC14A, ETV3L, IRX3,
HOXC10, KLHL21, RFX4, C1RL, HRNR, PLPPR2, OSBPL8, ZFP57, DAXX, GTF2IRD2B, ALPK3, TNXB, TMPRSS3, ARHGAP9, DDX18, SMIM1, SLC9A1, NSD3, PSMA2, PIH1D1, CHAC2, EIF4E1B, SNCB, TIPE1, DNAH2,
RAMP1, FBL, SYNGAP1, UBL4B, ZFR2, OC90, VCX3A, RRAD, CTAG1B, FBXO46, KLK5, HOXB4, ZNF83, EWSR1, RAVER1, FAM89B, TRIM46, ANKK1, MIS12, MZF1, ARPC5, GFRA2, RNASEH2A, ADCY4, LILRA6,
RPL22L1, AHSG, DMWD, KLHL5, WTIP, RAB41, OLFM1, NEFH, CPNE8, TRIB1, FAM216B, RARRES2, DNAJC3, E2F7, GGTA1, DIDO1, UQCC1, MUCL1, DUOX1, TCEANC2, IDO1, RBM15, CFAP58, RFX7, ZNF343,
BOLA2B, HCST, MBD4, SBNO1, PIKFYVE, TNNI3, OXTR, NEURL2, PSG8, TMEM161A, RFX5, ALKAL2, TRIO, PRKCE, EPS8L3, DAD1, RAB30, PMF1-BGLAP, SIK3, MRC2, FBXO28, USP49, CIRBP, ETV4, RIMS2,
FLOT2, CEACAM4, CHMP4B, PCDH18, NLRP3, GYPE, ADAMTSL4-AS2, ARID4B, TMPRSS4, TMEM167A, MED16, SYCP1, IZUMO1, CACNA2D3, ADGRB1, NTN5, HOXD3, UBL4A, DUSP12, RCN1, KLF10, FES, PTPRG, GRB2, EIF5A2,
ABCF2, H2BC6, RCAN1, CCKAR, PDRG1, GDF11, IL18BP, AUNIP, PTGER1, PDGFRB, RSPO1, TNNT1, APOL2, TAF1A, ZBTB6, P2RX4, MANBA, ARMCX2, LIN54, WNT10B, SYNCRIP, KLHL22, ATOSB, TULP1, PDE6D,
KLRG1, NUTM2D, RGL2, HARBI1, PIGR, RANBP1, LMNB2, RPL15, ARHGAP30, ABCB4, UBXN6, PPAN-P2RY11, EGR1, AP2S1, LRRC49, CD99, PRM3, H3C13, LYPD2, NAT8, ZNF780A, GJD3, NUDT5, CDC123, KLK1,
MRPL32, KCNA4, FCF1, AREL1, FASN, ZNF385A, GRM2, PPP1R13L, DNAH3, NABP2, BAK1, SPTAN1, AEN, RUSC2, CYP2A13, P3H1, MNT, RAPGEF1, TINAGL1, NOSIP, PINLYP, LILRA2, SOCS4, CNRIP1, SLITRK4,
TSPY10, FBXL19, OGFOD3, PRKCSH, OPTC, ATP1A4, TAMALIN, SMG5, TMEM79, IRF4, KLHL15, ZNF630, MAGEA6, RNASE12, MBD1, TOR1A, SMPD3, SPIN3, RHBDD3, MARCHF5, DCDC2C, WLS, BGN, CXCR3, MBL2,
SNRPD2, PNMA5, FXYD6-FXYD2, PLIN4, NOCT, GPR20, STX5, LHX5, ISX, SPPL2A, STAT5B, POTEA, CCN3, MIEN1, COL22A1, POPDC2, SAA2, SRRM5, N4BP2, CALCOCO1, LRIG3, SCRT1, MYO19, RAX, FLNC,
KDR, SCUBE1, TNFRSF1A, FHIT, CYBA, VEZT, HSD17B4, AK5, ING3, ZFP36, SH2B3, TFE3, CCL11, NDUFA2, MOCOS, SIX5, UBXN2A, RNF31, SYT13, SLC48A1, KIF5B, ANKRD33B, KCTD11, PRLR, TJP2,
ATF7, IQCF5, HACD2, TMOD4, TMEM119, ANXA8L1, GATB, NRXN2, GLRA2, SIRPA, ARSG, PPP1R1B, GPR88, TNR, ZBTB22, STH, GPRIN2, TEDC1, HDAC2, TTC27, MICAL2, CD2BP2, ARMC12, NUDT4B, SLC25A36,
MAT2A, ZNHIT6, LINC02210-CRHR1, SMLR1, ZFYVE1, TMEM255A, TSNAXIP1, LRRC24, OLFM3, INPP5B, MRPL41, SEC14L3, PLA2G6, TFR2, GAMT, HNF1A, TIPE3, NPRL2, POLG2, MRPS24, GJB2, DPM2, SH3D19, MACROH2A2, CSNK2A2,
ZNF274, MUC4, SLC35B2, GALP, RHOD, ASPDH, JOSD2, PHC3, ARHGAP40, EEF1G, HECA, FOSL1, COL14A1, ATP2A1, TNRC6B, ETV2, HSCB, CHEK2, OR10H2, HDAC8, NAMPT, TMBIM1, KDM6A, SGTA, MEI4,
NSMCE2, WASHC5, DPH3, PAN3, FHOD1, SNX4, FAHD2A, RFFL, ILRUN, SCARF2, HHLA2, FXYD7, ZFPM1, ARHGAP1, ARFGEF2, XPO1, OGA, POTEE, ESAM, SLC38A2, IQCC, APOLD1, DENND1A, REM2, PPP1R16B,
SIRT6, ANKRD24, KHDC4, FANCD2OS, MRPS25, PSMD3, PRR11, CYP27C1, NONO, CRYGN, PRKAR1B, ANKS1B, KRT15, VPS37B, ECHDC1, TMEM131L, ICAM5, CD68, CD209, COL17A1, TFCP2, CNOT6L, ASB8, BCORL1, CNKSR3,
SFXN2, PRR20E, CREBZF, HDAC7, CDRT15L2, TMEM143, TTC39A, TBC1D5, IFI27L2, SAPCD1, ISY1-RAB43, SAMD10, CHADL, HRH3, DCBLD2, ANO4, RNF103-CHMP3, GPATCH2L, SULT1C4, VPS54, HOXA7, MYH6, ALPK1, RO60, IRF2,
ASL, GPANK1, TBC1D22B, KCTD10, UBE3B, GLRA1, NFAM1, NAA38, STON1-GTF2A1L, RAB3B, TPT1, ZDHHC3, ZNF226, CDHR4, CEACAM19, DUOX2, DUOXA2, TMEM59, PARD3, MYH7, OCLN, VPS13B, ANKFY1, CLEC18A, ATP13A2,
PCNX4, ABCA5, ZNF625, RNASEK, ATP2C1, ARHGEF37, CDH17, FASTK, DNHD1, KRT13, CCDC177, CST3, GUCA2A, PICALM, ADAMTS12, HERC3, CHMP1B, FANCI, DSCAML1, TAOK3, MST1R, ITM2C, CLSPN, C2CD4C, KHDRBS1,
ZBTB17, PVALB, CFAP144, PAPLN, PSMB11, CMA1, SLFN13, SUPT3H, DDX3X, SDHB, PROC, FTL, LMAN1L, VCPKMT, ZNF300, RETREG3, HDHD2, PEX11B, TDRD3, BRWD3, TTF2, ZNF345, HNRNPH1, TMSB15C, NFKB2,
PFKP, SERPINA1, PCNP, IKBKB, CHCHD4, TMEM43, OR2A1, PNPO, NUTM2B, NUTM2A, ANP32E, RBMY1D, MAG, TSTD1, XPNPEP2, CTSZ, IGF2BP1, LARP6, TRERF1, FER1L6, ABL2, AURKAIP1, DUSP5, RIT2, CHPF2,
TTC39B, FOLR2, FOXN4, SPTLC2, NTRK2, DCX, SLC24A1, UCHL5, DDX6, AMDHD1, SPANXD, TBCD, ZNF329, ASF1A, ZBTB9, MYOCD, LILRA1, ALKBH4, LRWD1, CCL15, ANO6, MNS1, NFE2, COPZ1, MYCBP2,
GUCY1A2, RMND5A, MROH2A, WASF1, CDC40, REG3A, PIK3C2A, RIPK2, CHST14, GAK, SENP3, PATL1, PTPN6, COL6A5, NAV3, UCP1, SCD5, RIMS3, CLDN9, COL1A2, TMEM63A, CARD11, SH3TC2, RSL24D1, ANKRD36B,
ICAM4, XCR1, TMEM130, LRFN1, MYEOV, AK1, HID1, KIF20B, SMYD2, PSMC5, SWSAP1, OR5K2, VCX2, COMMD2, DIPK1C, HEXD, KIDINS220, DYNLL2, RIPPLY2, TLN2, RGPD2, HBEGF, OR2G3, CSAG3, SYT3,
TMEM272, RPIA, EIF2AK3, UNC13D, SND1, LMLN, DRC9, ALDH9A1, BCL2L12, CIB4, TAF11L12, RUMY3, KIF5A, RHOXF1, S100A4, S100A3, GGNBP2, CDKN2A, POLR1D, TAF11L11, CCL19, VANGL2, KLHL38, ARMC10, SPATA22,
BCL2L1, CYP27B1, FBXW10, EZH1, HYDIN, CHPF, ABCD1, GHRL, KLHL27, MED21, CFAP53, DRD5, TRIM28, DGKK, PRR15L, MAP3K9, INO80D, TAC3, SLC23A1, NPAS4, IRF3, RING1, TMEM265, ACKR3, COL8A1,
CASP4, CHRNA5, HNF4G, PPP2R1B, NAT14, CERS6, SERPINA4, SERPINA5, MYOM3, FHAD1, IPO13, FRS3, TOMM6, HRC, RNF7, FGD6, EEF2, TBC1D1, NANOS2, GNAS, CPNE4, SAA2-SAA4, GRID2, IRGQ, ARHGAP21,
TXNL4A, MAP2K1, DMRTA1, HLX, SLCO6A1, GDF9, TMEM243, SLCO4A1, LINGO3, WDR25, GABARAPL2, THNSL1, DYNC1LI2, TREML4, NR3C1, HMCN1, GPX5, XPO4, TREM2, UPF2, TMT1B, MYOZ1, KANK1, GLI4, CT45A5,
OR13C2, EPHA7, PRPS1L1, TEAD2, WFDC5, DKKL1, BRINP3, HMG20A, PTGR1, KCNH7, PIK3R6, CYB5A, ZNF608, PEA15, SCAI, EDN2, SYTL3, COMT, CCDC86, SACM1L, PRSS23, TMPPE, CDC20B, KRT4, GLB1,
CELSR3, PRB4, STING1, SLC17A9, TRIM23, FGF3, SECTM1, CEACAM5, KRTCAP2, PCDHAC1, RAP2C, CCDC122, EPPK1, OTP, WNT10A, SLC1A6, SLC25A52, LIMCH1, IRAK2, ID4, S100A11, FIZ1, ZNF197, GPD1, TMIE,
IL1R1, SLC6A16, SEMA3D, MSRB1, EEIG2, HNRNPA1, CBX5, SC5D, STAU2, ENO4, NDUFA11, RBM19, PPP2R5B, NTAN1, GRM6, PRDX5, KDSR-DT, TTC39C, FAM168A, PLA2G2A, WNT2, OR4D2, CHRD, HLA-DQB2, PPME1,
PTCD3, DDO, BNIP2, ACVRL1, RNF141, WDR88, PSMA4, CHST6, ZFP36L1, ENTPD1, CYP4A11, SLPI, DNAJB14, GAPDH, TDO2, PHF23, SPDYE2B, SPDYE1, SPDYE2, ACTR1A, CDK17, SMIM22, SEPTIN12, PRPF38B, KRTAP9-9,
KIF20A, ZC3HC1, CLIC3, RNF14, YARS1, SLX1A, SLX1B, METTL21A, NT5DC3, RNFT1-DT, PLAT, LGALS12, SNX20, CHUK, MCAM, ENO3, SERF2, ABHD17B, RALGDS, TOP3A, TAPBP, UBC, COPA, MBD3L4, ZNF598,
NPW, SLC22A6, NBAS, DPM3, ITIH6, HTR3C, ANKLE2, CSNK1D, CCDC137, ANKRD30BL, POC1B-GALNT4, DCP1B, LY6H, NISCH, BCL9L, TTLL11, DDAH2, CLOCK, ASF1B, PDGFC, SPTB, WASL, FLRT1, SLC43A2, UPK2,
NUMBL, MPND, C1D, PTPMT1, AMOTL2, PPP2R5D, DCAF8, GRIPAP1, BICDL2, HGSNAT, DZANK1, CCDC169-SOHLH2, NFX1, ANKRD46, MOK, PDHX, KRT222, DERL2, SYS1, NPC1, RBM14-RBM4, KRTAP5-11, SPATA25, COL9A3, COPS9,
MATCAP1, EDC3, NUP153, ZBTB47, GNPDA1, SLAMF9, PHYHIP, OXNAD1, CDK18, PLPPR3, CCDC77, KDM5A, LRRC8E, SRGAP2, NME1-NME2, NME1, PTX3, PRR23D2, TAF1, TOB1, FGFR1OP2, NOL4, INTS13, TP73, WRAP73,
SLC30A8, NSG2, COQ8B, CERS1, WDR20, HSP90AA1, C1QTNF6, ABCB5, OR6Q1, NAP1L2, MMP24, MERTK, KLF5, TFAP2C, EVC2, DPY30, GLT1D1, SLTM, ZNF45, EIF4EBP1, RAB29, OR4A15, FCGR2C, MYO1A, CX3CR1,
ACY3, SCRN1, FYCO1, ZNF670, UBR7, LACTBL1, GON7, PROKR2, FHIP1A, RNASEH2C, TIMM10B, FOXL2NB, FOXL2, MAX, ARFIP2, PABPC4L, APOA1, ELL2, NBEA, AGBL4, FAM110A, ELAVL4, LRFN2, UBA5, KLK8,
CD55, ZNF782, SLC25A51, OPN1SW, UTP18, CD63, IRF8, FMO1, MTRFR, CPEB2, SKA1, SKAP2, ETV3, FAM186B, IL10, CHRFAM7A, LARP4B, FA2H, NPHP4, CEACAM1, ZFP92, EFHD2, TASP1, FADS2, FUT7,
TOX4, SLC41A2, CBL, CHORDC1, ANKFN1, CSMD3, TPI1, TAGAP, BFSP1, MANEAL, ABCC5, DDTL, NAPEPLD, MUC2, DOCK11, ASAP3, ARL6IP6, ZNF395, FAM9C, SNX30, SLC2A10, FST, DIPK2A, PLCH1, CD44,
CCDC15, MCUR1, PIGC, MRPL3, ZNF780B, FNDC3B, HOXC11, LSM10, SUGT1, H2AC11, SRP54, TWF2, ZNF732, NUDT16, MYOZ3, GFY, PTH2, HMGB4, CMTM8, ARSK, SFXN4, TBX21, MYB, SLC25A6, FAAP100,
SKIC3, SNAPC2, POSTN, LGALS9C, RAB5A, LHFPL1, SEH1L, TMEM187, DYNC2H1, LILRB5, PCBD1, EFHB, PPP1R35, LYSMD1, PANK1, TGIF2, ITGAX, IRX1, MELK, STRN4, TMEM258, USP9X, FEN1, ZNF629, RAB2B,
MUC1, RIGI, PRSS33, HIF1A, RGL3, CLDN23, ARCN1, WRNIP1, TMEM61, FSD1, DHCR24, MAP1B, ATRNL1, RBM12B, TMF1, RBBP5, FOXB2, HMOX1, TRPV2, SELENOH, HOXA9, DAPK3, ADNP, USH2A, MSX1,
NSMCE1, TMEM17, KCNK10, CCDC71, HSPA8, LGALS13, PCDHGB5, IL17C, CBX4, ADAM23, AGAP2, MPG, ZNF184, ZNF318, CITED1, PLCB3, PPP1R15B, PROX1, RANGAP1, CLDN7, MDN1, NDUFC2, THBS3, PLPP4, SPMIP6,
ETHE1, PLEKHB1, ARRB2, ZNF14, ABTB3, TNF, FOXN3, RAPGEF6, AHCTF1, MINK1, RPL17-C18orf32, ORC4, FOXE1, ZNF3, EXOSC2, ZNF639, CDKL3, KIF13B, INTS14, DPYSL4, PCOLCE, IL34, ZCCHC18, CHD3, CNTNAP5,
SPIN2A, SYNGR4, NOM1, RPL39, SIDT2, SIGLEC16, ELOVL7, TLCD4-RWDD3, ELANE, INTU, MAB21L4, NLRP2B, HRURF, DNAH1, STRIP2, ARL3, LAMP2, PPIC, PI3, LRRC3B, ESRRG, RRAGA, PLPP6, FAR1, MTX1,
RORA, PPP1CC, STXBP5, DRC5, EPPIN, EPPIN-WFDC6, FGF13, FKBP3, PRIMA1, PHF2, NCOR2, MCM7, VPS72, ACE2, SPDYE10, MXRA5, KHSRP, IMPDH2, ZNF124, PSKH1, VWF, HAVCR1, HRH2, KIAA0232, ARHGAP5,
INSYN2B, SRSF10, SPNS3, DNAAF3, CYTL1, TMEM217, TMEM217B, TCOF1, ALPP, KIAA0753, PYCARD, PCYT1A, CTDSPL, TXNDC17, NAGA, ELMO1, ROPN1, SLC35F1, PALM3, MMP28, KRT77, BEND4, SLC51A, ZDHHC19, CDH19,
FGF19, TRAF4, EHBP1L1, TRIML2, PLA2G3, SMYD3, DGKE, RAPGEF4, A4GALT, CDV3, TYK2, NBR1, BRCA1, PLEK2, FAM187A, LNX1, UBE2E2, SLAIN1, CTPS2, DNAJC18, ADAMTS20, RAB22A, GSTP1, KREMEN2, P3H3,
GPR85, PPP1R3G, GOLGA6L10, DCHS2, ERO1B, CTXN2, TMEM62, ABO, KCTD15, EPB41L2, NDE1, TRAF7, RNF39, MARF1, UNC5A, EXOSC4, DRC3, PEX13, DMKN, CRHR1, DLGAP3, ACAA1, PTGDR, ANGPT4, THOC2,
SYF2, PXMP2, MRGPRX4, RSAD1, SMOX, RPUSD3, LGALS3, TMEM200C, USP35, YY1AP1, KCTD21, B3GNT3, CYB5R3, KLHL32, TH, ZNF337, ZFR, GPRC5B, OR1N1, MARCHF9, CCDC167, COQ7, PGAM4, SIM2, NAT9,
TMEM253, MIA3, EFR3A, FGF5, GAD2, MEA1, TCF7L2, AKT3, SLC38A12, KRT79, AKAP10, SULT4A1, ZNF875, MDGA2, PRSS51, DEFB108B, KIAA1210, S1PR5, NEK9, LRRFIP1, LCNL1, PCDHA4, EIF4E, RIMKLA, PRSS37,
CCL20, RAB5B, TRAPPC11, KCNH4, RHPN2, WNK1, RWDD4, DNMT3B, DIPK2B, SRCIN1, DOCK10, ATP1A2, ZNF799, ZNF443, TMEM190, FAM151B, SLC24A4, PARP2, HNRNPA2B1, BNC2, RPL7A, ENTHD1, MED22, RPL23A, MFAP2,
KLHDC3, COQ5, NAP1L1, VPREB3, PYGM, BPTF, MLXIPL, SIPA1L3, ACAP2, NOL6, WDR87, GDA, PLCXD1, OR10AC1, IKZF1, ABHD12, CEP43, WNT6, SLC5A5, THAP2, NLK, NFKBID, CRISPLD1, SSC5D, SMAD1,
NCAPG, DCAF16, NCF2, RABEP1, FRMD4B, PELI2, ACO2, ZMYND10, FBXW4, MVB12A, BST2, CCDC88A, MPRIP, TKFC, NCKAP5L, ISL1, HOXD12, ZNF420, MYC, FGL1, TENM2, SAMD3, LONRF3, PARP14, TMEM200A,
THRAP3, CCDC92, GPR149, GRIA3, CEACAM21, EEF1AKMT2, GALNS, HEMGN, IER2, STX10, HNRNPH2, IQCF2, METTL2A, COL6A2, TNFSF4, SERPINH1, SP9, ODAPH, OR6A2, SUMO2, NDUFV1, GNB2, ZNF577, ZNF260, SMIM40,
WDR49, ABCA9, GPX8, EXOSC9, CCDC181, CDKN1B, UBXN11, LIMA1, SF3B3, SFTPA2, PLPP7, IFT172, MS4A6E, TELO2, NCOA6, ADIPOR2, PLAC1, CENPT, NEDD8, NEDD8-MDP1, GMPR2, CCNG1, CASQ2, SPIN2B, SLC37A4,
LARP1, FOXD2, HOXC4, GSTO2, RPRD1A, ARAP1, PHGR1, LINC02610, AIDA, TNRC18, GLTPD2, CIZ1, PRPF39, MUSK, CEP112, PMEL, FGF14, COLEC11, TTF1, MRPS33, GLRB, TJAP1, STAM, KRT16, SLC44A5,
ZNF200, GLIS1, PLIN1, NUCB2, FAM171B, SUCLG1, CYP8B1, USP28, H2BC4, SCML1, TMEM37, ZNF674, HPDL, FBXL22, NLRC5, LRRC71, TP53I3, PRICKLE2, EGFL8, TMEM135, LIN9, CHCHD2, AP2A2, PPIP5K1, BCAT2,
TEF, YPEL2, ACOD1, ZBTB12, LEPROT, RPL23, SUPT5H, GFI1B, DOCK6, LRMDA, CTDSPL2, PAX1, ZNF438, ZNF570, TEX2, GTF2H2C, FNDC5, PLXDC1, SPIB, NOTCH4, RAD23B, RNASE4, NRM, MB21D2, DARS1,
SUSD4, OR8D4, VSIG2, TBXT, BYSL, MED20, ATP10A, PTGIR, ARHGEF25, CCNE2, FOXB1, TMEM213, CEP131, LORICRIN, ADORA3, MORN4, CNOT12, PHOSPHO1, HOXB3, HOXB6, SLC44A4, CCL3L3, ORM1, PAFAH1B2, ZNF165,
KIRREL3, EML2, RSKR, MOB2, MIOX, ZNF648, ADAT3, LZTS2, PANX3, NFIB, ANKRD44, DPYSL2, PNMA2, CSRP2, APOBEC3B, SYT15, BTC, CLEC4G, HDDC2, SCGB1C2, ERBB4, DAB2IP, SPACA9, FAM25G, P4HA3,
GPR132, AUP1, ITIH4, DHRS7C, GORAB, POLD4, PAQR7, RBP4, VIM, ANKRD36C, SULT2A1, MYD88, PCDH17, CBX3, USP1, STX4, NHS, SLC35A2, CD302, ATXN7, IKZF3, EMB, SLC5A4, ISCU, SHFL,
PPID, GTF2F1, AGR2, TM4SF1, MCF2, NBPF26, NOTCH2NLC, MAP3K4-AS1, OR4C13, TMEM242, PSG6, EGF, SIM1, MOAP1, LYSET, AHCYL2, SEC16B, LIPE, GAS2L2, MRPL13, RHEBL1, VEPH1, PRPH2, SOWAHA, BEND2,
CRTAM, TACR1, OR4F17, KRTAP5-1, TOP1, COX7A2L, ACVR1C, IFIT1, TRIL, AGBL5, MAGEB6, ACTL6A, FBXL13, TAF11L2, RBM42, MSH6, ZNF112, LCAT, S100A13, CHTOP, DYNLT1, UNCX, VPS45, PCP2, RHOJ,
GPBP1, KPNA4, KCNE1, DNAI2, IFNGR2, SPMIP5, ELP6, PAFAH1B1, NMRAL1, TTLL10, CIDEA, PEAK1, TFIP11, COQ3, GAGE12B, ARHGAP11A, TRPC4, SLC16A13, NKX2-6, PTPRA, CRLF1, GNPDA2, BACC1, ATP6V1C2, CENPH,
GANAB, KNSTRN, FAM47E-STBD1, TMEM59L, ANO1, PEMT, MYOG, GRIK4, OR1D5, CST11, ADCY8, MYO15A, CHST13, DRD1, EDF1, AQP7, SRGAP2C, CREB1, KRT76, SEMA5B, SLC4A10, RAB15, OR2I1, MRGPRE, ASAH2,
SCN2B, SH2B1, CCDC78, MARK4, SMIM17, TTC16, DDI2, CLTCL1, HAGHL, TSKS, HOXB2, EXO1, GJA8, RBBP4, SNCA, ARHGEF38, TMEM114, FOXC2, PI4KB, APH1B, FAM237B, CLMN, S100A10, CMC1, NNMT,
GRHL2, GJA5, ATP2B4, CTXND1, QTMAN, GSDMD, IFI30, PRSS58, MPP3, DNAAF5, MFAP3L, ZNF234, RYR1, CCNG2, APOBEC2, TEX15, FHDC1, TMEM14B, PPP2R5E, OR2T7, ULK1, XYLB, TUBA4A, NFYA, KLK15,
RORB, ARL14, IPO9, CCDC28A, RAB7A, PABPN1, GRM1, TECTB, FBLIM1, BRS3, CDC45, CFAP20, PARK7, UFD1, PRSS2, ARFGEF3, RTN4RL2, GATAD2B, FAM9A, TIPIN, PLSCR4, NUDT3, CYP11B2, PLEKHA7, ATAD2B,
YTHDF1, VSIG4, TDRD10, PIK3C2B, ICAM2, GALE, RAB1A, GNL1, LRRC8D, PATZ1, STK25, SKA2, PRKCG, FPR2, PLCB4, TYSND1, PCDH15, BECN1, WBP2NL, PUM2, LMO1, GSTM3, TLDC2, CASZ1, PRDM4,
UQCRQ, MED24, FMNL1-AS1, GTF3C1, LCN6, SPICE1, HS2ST1, SELENOF, KATNIP, DOCK9, ZNF624, SNRPB, CEP72, CSKMT, FAM117A, QPCTL, CTSC, LRRK1, RPH3A, OR13C5, OR13C9, RETREG2, DOK4, SOS1, TTC12,
COMTD1, LHB, GPR153, DDB1, IGFBPL1, AAK1, GJD2, PAXX, TXNDC12, RASL10A, KCNJ14, GALNT11, SFXN1, HAL, PMEPA1, EIF2B5, POGK, CTAG2, OR10AD1, FGFBP3, TEX50, KRT3, SDC4, CAVIN4, RTL5,
IMPDH1, DCP1A, OR3A3, HSPB7, SPRR1B, SLC9A8, LEAP2, ATP5IF1, PSMB8, CCDC38, GASK1B, CFAP157, RANBP10, TFPI2, MEIS1, CETP, SELE, RB1, ZKSCAN8, CRX, RACGAP1, ANAPC16, LPCAT2, AARD, TOMM40L,
AFTPH, HTRA3, UBASH3A, REPS1, BATF3, ALS2, GRHPR, BDNF, NFKBIZ, ALAS2, FAM229A, ASCC2, CORO1A, SLC6A5, DNAI1, PP2D1, KIF5C, CDPF1, ACSBG1, AP4B1, TBK1, TRIM29, PGM3, TDRP, FGF8,
MYO1G, ATG2A, CNTN4, RPL29, TENT5B, UNC5D, ATP6V0D1, ZNF569, PDE6A, TMEM14C, CYTH4, TRIM61, STIP1, CNPY2, TAS2R10, SLC2A2, UGDH, NR2E1, TAF11L7, TAF11L3, TAF11L4, HAMP, XIAP, LAMA4, PHB1,
OR2M2, ANKRD1, TGIF2LY, TGIF2LX, FCAMR, FNDC4, GC, TMEM184C, NPIPA2, TNFSF18, TBXAS1, USP5, BCAT1, PPM1D, SRRM4, POFUT2, OR6Y1, GSTCD, NDRG1, GPATCH2, SLC6A1, TUT7, KIFC1, CHRNA3, HDAC9,
TLN1, PTGS2, BID, ZNF280C, RNF26, THRB, LHX9, SNAPC4, POLR3A, SCGB2A1, STK4, DCANP1, FRMD3, WNT16, OGFOD1, PIGV, FAM217A, COMMD5, OTULIN, GABPB1, DNAH8, SLC6A4, BSDC1, ADORA1, DENND2D,
PCSK4, SLC29A2, RGS14, SOX30, UPF3B, MAFG, SSH1, CHTF18, MEF2D, MYBPC2, CENPP, TAS1R2, CYP4F8, SELENON, TTC29, ZNF263, TIMM8A, TMEM74, ZNF285, ZNF24, MYMK, SPATA17, FERMT3, CHCHD6, TROAP,
FOXP2, TGM6, GRIK5, PFN1, CLN3, ELL3, MUC22, PELP1, JDP2, RPL30, PDYN, TSLIG1, POMZP3, OXLD1, GDF6, SCAMP2, TMEM268, DIAPH2, FBN1, MYCL, SGK1, RIBC2, SMC1B, ZNF236, VWA5A,
ELOVL5, ATP5PF, RIPOR3, ALKBH7, MOGS, KCNK17, XPO7, STK32C, CTRL, GJA4, NCSTN, SH3BP2, CFAP97, CHST10, PLS3, ATAD3C, GCNT4, STK10, AGPAT2, BTBD10, NEUROG3, HEATR4, SCN7A, SIPA1L1, NPAS1,
HOXB9, ELMOD1, ARHGEF10L, VAX1, FZD7, MTA2, STRN3, ZNF658, PFN4, KCNJ5, ADIPOR1, DDHD1, SLC25A21, SPESP1, BRD8, CARD8, CFAP57, LRRC69, PAK4, POLR1F, GARIN6, CENPVL2, RBBP8NL, SLC6A20, HNRNPU,
UBL3, RGS16, ZNF708, ARL4C, TXNDC11, IBTK, NUDT11, SFMBT2, TNS3, USH1G, KCNG4, HAP1, ZNF579, PNPLA5, PPP2R2D, LCE3A, MEGF11, CHST15, RETNLB, OR9Q2, METTL21C, MPST, CLTA, IFNL3, ZNF860,
HSPA12B, IQCF1, AANAT, SKIC8, B4GALT2, MRGPRF, TRAIP, UBA6, NTN1, TEAD3, COPS3, SH2D4A, CYP1A1, ONECUT3, ACKR2, CDH8, CDC25A, TFCP2L1, FLT1, PLXNA1, MUC21, FLII, SOX13, PDLIM7, TXNDC5,
CELF3, FAM167A, SLC22A11, RBM4B, RTL1, ARHGEF35, ZNF227, CYRIB, B3GLCT, LSAMP, FZD5, PARD3B, CCDC89, SAXO6, ART5, GPC6, NRP2, GDPD5, SV2C, MYO3B, BRD7, PFKFB3, CORO2A, FAM89A, RGS9BP,
U2AF2, NKX2-1, EXOC3L2, ATP6V1G2, GRIN3B, DNAJC16, PKN1, ABCC9, ISOC2, TMEM41B, FKBP4, GRK1, LTBR, RMP64, RHOA, CTSE, DNASE1L1, MT1G, PRSS22, TFRC, PSIP1, VAMP8, FAM184B, TUBB4A, MAP7D2,
NANOS3, USP24, ADAMTS2, GGCX, TRANK1, SCRT2, SETX, GUCY1A1, EGR4, SLITRK1, BLOC1S5, FAM110C, UBE2B, LEMD1, NRBF2, NHSL1, MTLN, FAM246A, FKBP1A, IFRD1, G0S2, FSTL4, FLOT1, MYO1E, ADAMTSL3,
KTN1, HYAL3, KCNB1, PLCXD3, RPS19, ZSWIM6, HAPLN1, SOCS3, STX18, NAA80, BCL9, SERINC3, TMEM69, MAP2K4, EFNA4, COLEC12, RNF182, TRABD, EFNA4-EFNA3, MCCC1, ACTN1, SLC52A3, POLDIP3, PPARA, ACTA1,
ITGA4, USP19, TRPM4, SRGN, TESC, INSM1, ZC2HC1C, TSSK2, GPR137C, ARHGEF40, FCGR2B, RSPH14, PHF13, ADPRHL1, KAT14, ATP5MC2, CSTF2, HOXA10, BPIFB3, TMEM186, ZNF672, HOXA10-HOXA9, FAM81B, SDK1, GNRH1,
EFTUD2, APOBR, SCARB2, AKT1, IL11RA, SPSB3, TMEM233, SNRK, EEF1AKMT1, DNAAF19, SLC18A3, KATNBL1, CDCA2, RSF1, EMP2, RASGEF1C, CAPZB, CACNB4, FBXO5, LRG1, LILRB2, ALOX12, GLYR1, SLC6A2, SRSF1,
BCAM, ERVW-1, PNMA6F, OIP5, ZNF496, ABCB6, PRR35, NPTN, IL20RA, HDAC5, TGFA, FNDC1, TFAP2A, DTWD2, MECR, ERAP1, PER3, NXT1, NAV1, THSD7B, DOK7, SLC25A1, EFNB3, RNF121, PAQR6,
ITIH3, BUB1B, BMP8B, PPCDC, SERPINB1, PPFIA4, ANKDD1B, COL27A1, OSGEPL1, DHH, HMGCS2, EXTL1, DMD, PCED1B, SLC25A53, SCGB2A2, ZXDB, CD80, ICAM1, MAP2K7, TGFB3, FREM2, LCE1B, PPM1B, SPC25,
ARMC8, LINGO4, FMC1-LUC7L2, STMP1, CCR5AS, PSG3, KNTC1, ITGA11, NOG, APP, CTF1, CCNF, CCNK, EGLN3, STK32B, SEC16A, SETD3, LIMD2, DRP2, GPLD1, GJB5, MYBPC3, CASP2, INHBA, DMXL2,
EID2, CDK5R2, TSPAN8, OBI1, TMEM266, CIMIP2A, CCDC178, PPP3CA, ENO1, EHMT2, ADGRA2, GAL3ST4, JMJD6, DMBT1, TNFRSF10C, POLK, CHRNA10, KRT78, ZNF48, TANGO2, MADD, SOX1, LHCGR, TLR9, PRRT3,
TOE1, SLC1A2, CNIH3, LDB3, RFLNA, TLNRD1, AHI1, FRMPD3, FNBP1, TBKBP1, VSTM4, RHBDL3, SLC14A1, CSNK1A1, GRAP2, CYB5D2, IFT46, SVOP, CCDC157, CALD1, SP6, MAP7D3, RHOQ, AKAP12, FAM180A,
FFAR3, PTPRH, MRPL38, TRIM31, TSPAN17, TMUB1, KCTD17, COL9A2, MAD2L1, TMEM132E, GSK3B, TFDP2, CD8B, MLKL, HUNK, TMEM176A, USP25, GPATCH8, SLAMF6, SLC12A9, HCFC1, DAAM2-AS1, CST1, DDN, CFAP95

Link: https://ncbi.nlm.nih.gov/gene/5971
